urinary system cancer
Homo sapiens, Harmonizome dataset DISEASES Experimental Gene-Disease Association Evidence Scores

An organ system cancer that is located_in the kidneys, ureteres, bladder or urethra. (Human Disease Ontology, DOID_3996)

Set type: disease
Association: gene-disease associations by integrating evidence from experimental studies
Measurement: genetic association by data aggregation from genome-wide association and other genetic association studies

Genes (25):
MYC DLG2 DDX1 TCN2 MTMR3 APOBEC3A TACC3 CCNE1 NAT2 SLC14A1 PSCA ITPR2 NHS EPAS1 ZEB2 SCARB1 P3H2 UGT1A3 PCSK9 CLPTM1L PDZD2 MEOX2 CCND1 CEP85L ENPEP
